Organism: Danio rerio
Source: ZFIN single-gene phenotypes, by affected structure or process
Aspect: biological process

Genes whose perturbation gives this phenotype (7):
- duox (dual oxidase): (arrested) duox<sa9892/sa9892> ZDB-PUB-190201-2
- lhcgr (luteinizing hormone/choriogonadotropin receptor): (process quality) lhcgr<zf593/zf593> ZDB-PUB-140923-17; (decreased occurrence) lhcgr<umo4/umo4> ZDB-PUB-191006-2
- inha (inhibin subunit alpha): (disrupted) inha<umo19/umo19> (AB) ZDB-PUB-201015-9
- foxp3a (forkhead box P3a): (decreased rate) foxp3a<ihb419/ihb419> (AB) ZDB-PUB-201215-4
- nedd8 (NEDD8 ubiquitin like modifier): (decreased occurrence) nedd8<ihb1227/ihb1227> ZDB-PUB-201002-170
- lhb (luteinizing hormone subunit beta): (decreased occurrence) lhb<umo2/umo2> ZDB-PUB-141115-3; (process quality) lhb<zf592/zf592> ZDB-PUB-140923-17; (process quality) lhb<zf592/+> ZDB-PUB-140923-17
- pgr (progesterone receptor): (disrupted) pgr<ecu3/ecu3> (TU) ZDB-PUB-150409-2; (disrupted) pgr<ecu2/ecu2> (TU) ZDB-PUB-150409-2; (disrupted) pgr<ecu1/ecu1> (TU) ZDB-PUB-150409-2; 1 more

Further genes annotated to more specific terms (1):
pgrmc1

Phenotype: ovulation
The release of a mature ovum/oocyte from an ovary.
Identifier: GO:0030728
Parent terms: is a multicellular organismal reproductive process; part of female gamete generation
Child terms with annotated genes: ovulation from ovarian follicle (2)
